# Polr3f

Organism: Mus musculus
Source: miEAA, miRTarBase mature

microRNAs (8):
mmu-miR-129-2-3p, mmu-miR-340-5p, mmu-miR-3064-5p, mmu-miR-3470b, mmu-miR-3085-3p, mmu-miR-3087-3p, mmu-miR-149-5p, mmu-miR-129-1-3p
